Relations of Homo sapiens ETNPPL in curated interaction databases, through Pathway Commons

ETNPPL interacts with APP (BioGRID) [PMID 21832049]; BCAR1 (BioGRID) [PMID 33001583]; HNF4A (BIND) [PMID 14988562]; LIPG (BioGRID) [PMID 33961781]; TNFAIP6 (BioGRID) [PMID 33961781]; ZC3HC1 (IntAct/BioGRID) [PMID 28514442, 33961781].